aminoacyl-tRNA synthetase multienzyme complex
Caenorhabditis elegans, Gene Ontology annotations

A multienzyme complex found in all multicellular eukaryotes composed of eight proteins with aminoacyl-tRNA synthetase activities (abbreviated as: ArgRS, AspRS, GluProRS, GlnRS, IleRS, LeuRS, LysRS, MetRS where RS is the enzyme, preceded by the amino acid it uses as a substrate) as well as three non-synthetase proteins (p43, p38, and p18) with diverse functions. Several of these subunits are known dimers, so the total polypeptide count in the multisynthetase complex is at least fifteen. All of the enzymes in this assembly catalyze the same reaction, the covalent attachment of an amino acid to either the 2'- or 3'-hydroxyl of the 3'-terminal adenosine of tRNA, but using different substrates.

Identifier: GO:0017101
Synonyms: aminoacyl-tRNA synthetase complex; multisynthetase complex
Parent terms: is a intracellular protein-containing complex; is a catalytic complex
Aspect: cellular component
Evidence codes: IBA biological aspect of ancestor; IEA electronic annotation

Genes annotated directly (2):
- qars-1 (glutamine--tRNA ligase;putative glutamine--tRNA ligase): part of, IBA; IEA
- ears-1 (glutamate--tRNA ligase): part of, IEA

Genes annotated directly: part of, IBA (4):
dars-1 mars-1 kars-1 pars-1
